chr20 8606306 8632857
Gallus gallus, miEAA, miRBase Cluster precursor

microRNAs (2):
gga-mir-6567, gga-mir-6681
